# TIGD5 (tigger transposable element derived 5)

Organism: Homo sapiens
Source: ChEA3 tissue library, retina
Content: genes co-expressed with the factor in samples of this tissue

Co-expressed genes (300):
JMJD4 OGFOD2 PHRF1 RCC1L C1orf159 LRRC14 TAS1R3 PPP1R35 LRFN4 PYCR3 SAC3D1 TMEM223 ACAD9 DYNC2I2 ZNF282 BRAT1 MAMDC4 NAIF1 TSSC4 SPSB2 FASTKD4 ACTG1P14 DBNL MED22 NTMT1
ZNHIT2 RP11-274B21.3 CTBP1 PUSL1 CAPN10 PPP1R16A TMEM243 HPS6 FASTK PRR7 RP11-458D21.5 ZNF696 C7orf25 DDX54 IFRD2 RP11-424C20.2 LARS2 ABT1 ZNF511 ESRRA ZBTB17 GTF3C5 KRT8P39 FBXL6 MIGA2
BLOC1S4 KTI12 RPUSD2 ZNRF2P1 THAP3 AC004967.7 MARCKSL1P1 TMEM250 REXO4 RNASE10 RP11-80H5.5 CHRNA10 OR7E38P TPRA1 LRWD1 GRK6 CFAP157 NELFB DUSP8P5 UFSP1 NDOR1 MXD3 GPT ADCK5 RABL6
IGHMBP2 SNAPC4 AC004980.7 SNAP47 MRPL14 RNF103-CHMP3 COMMD5 NOP16 SELENOH SLC26A1 LAGE3P1 MBLAC1 PEX10 RNF216 DNLZ TMEM79 C8orf82 DPY19L2P3 FPGS ATRIP PDF EXOSC4 CCDC142 RPL3P6 ARRDC1
RASSF7 HGH1 ALKBH4 SURF6 MUS81 POM121L14P MRPL17 PPP1R26P1 DVL1 B4GALT2 ATAD3A PHB2 TEDC1 NOC4L SLC2A8 SAPCD2 GLI4 SLC34A3 AC004985.12 REPIN1 H2AC21 FADD FBXO4 SLC25A15 SCRIB
H1-10 NUBP2 YARS2 AP002381.2 MRPL23 TONSL PPP1R26 PHKG1 IER5L MRPS24 TSFM PPP1R14B IPPK RPUSD1 FBXW5 SPINDOC D2HGDH AC012358.4 RITA1 CPLANE2 RASSF1 POP7 DTYMK ACOX3 AP5B1
PARS2 BEND3P3 ZNRD2 RP11-631M6.2 H2AX DNAAF5 FAM53A CCM2 WDR46 DGKQ RP3-461F17.3 PELO C1orf74 PACSIN3 RP3-525L6.2 AIMP2 WIPI2 PPAN THAP4 MRPL35P1 LIPT2 H4C1 TYSND1 RHOG NOL6
PUM3 SEC14L1P1 PLEKHH3 H2BC18 MZT2A CYREN TRAF2 MRPS34 AARS2 POLD2 GMPPB RIC8A NR1H3 TARBP2 SH3BP5L AKIP1 UPF3AP3 SIVA1 NHP2 VPS37D TRIM11 MZT2B AC007279.2 H2AC15 CAPN15
RP4-778K6.1 NPM3 PGAM5 SLC52A2 GRK2 METTL15P1 NUDT1 FAM86C1P RBM14-RBM4 RNASEH1 MAIP1 BRMS1 PKN3 COA4 KRT18P37 MTG1 DNPH1 ZBTB45P1 AC092798.2 LETM1 RPP25L H1-1 LZTS2 EIF4EBP1 CHAC2
METTL13 AC003989.3 NUDT18 BOP1 H3C4 GS1-124K5.12 MS4A4E MRM1 INTS1 RP11-677N16.1 RP11-680G24.4 SYCP3 TAF6L H4C14 ATAD3B ZNF622 DNAJC30 RP11-864I4.1 RP11-100G15.12 ABHD17AP3 ANTKMT PPP1R3G AC003989.4 EIF3B PMPCA
TSSK5P H3C1 PAXX TFB1M RP11-29H23.5 TRPM5 KRABD3 MARS2 PWWP2B TNIP2 RAD9A AC245100.1 CHRNG MCM2 RPSAP21 AGAP3 DHX37 RPS2P39 MGAT2 LRP5 TMEM177 PTCD1 H2AC7 ARL6IP4 H3C10
RP11-977G19.10 PIDD1 ZBTB45P2 GTF2IRD1P1 AP5Z1 ZBTB12BP PRELID1 ZNF408 COQ2 ZNF668 ABHD16B CTU1 NPM1P29 CBY3 AC018463.4 THOC3 EXD3 JTB NDUFB4P2 GATD1 RP11-73E6.2 SLC75A1 NELFA MACROD1 RP11-113A11.1
